# testicular disease

Organism: Homo sapiens
Source: Harmonizome dataset DISEASES Text-mining Gene-Disease Association Evidence Scores
Set type: disease
Association: gene-disease associations from automated text-mining of biomedical literature
Measurement: association by text-mining

Genes (226):
AR, SRY, SRD5A2, HSD17B1P1, HSD17B3, RNASE10, PRKY, AMH, SOX9, PRKX, WHR1, SHBG, DBT, NR5A1, NCOA2, SPATA7, MAMLD1, CAT, GJB6, HSD3B1, ZFY, EDA, SOD2, NOS3, GGN,
CRISP2, INSL3, GNRH1, INHA, CD4, GPX4, KIF1C, ZFX, GPX5, GPX1, FASLG, KIF21B, IKZF3, DNTT, NAP1L2, IFNA2, HSD17B6, IL12A, ZAN, SCUBE1, TSPY1, SPAG11A, KAT7, TSPY3, TSPY10,
PSMG3, UCHL5, SPAG11B, CYP21A2, POMC, DHDH, CATSPER1, CLDN11, HARS1, TADA3, HNRNPH1, GGPS1, NNT, TNFRSF1A, VARS1, CCT4, AFP, ECEL1, CIRBP, BBS9, ESR1, LHCGR, MPO, APOD, NR3C1,
GP2, CSNK2B, ATAD3C, DLST, TBPL1, BAX, ALPG, ALPP, ALPL, CRP, RXFP2, ADM2, HDC, SLC6A7, AQP9, SKI, ARSL, HRH1, PRM1, AMHR2, FOXP3, TNF, BEST1, DMRT1, LATS1,
CUL4A, ARAF, HSPA1L, NR0B1, TRDN, CD79A, LYVE1, RAMP2, IL2, ALB, ZP3, CREM, KIF5A, MEA1, NFATC2, CTRL, SLK, ATL1, FLOT1, TNC, SET, PIAS3, CCR2, H2AC20, H2AC19,
H2AC18, BMP1, CASP3, IGF1, APAF1, MAPK3, PGK1, TADA1, HOXA5, ACR, HSPE1, PREB, IL6, SPAM1, POLI, TNNI1, TNNI2, NQO1, PHYH, HBD, CSN1S1, PTPRC, HBB, FUT4, CAST,
ATF2, OR6B2, CD86, PDIA3, ECI1, PIK3C2A, PROS1, CCL2, SCAI, HMOX1, OR10R2, THY1, NOVA2, PRDX6, CD80, NLE1, JMJD6, CAPN2, DDB1, JUN, OCLN, SH3BP5, MEGF6, CD68, STAT2,
MTHFR, SELE, MEFV, CD8B, C1R, SGK1, CRLF1, IL23A, SERPINA5, CYBB, TGM4, IL1A, PPARD, HSPA4, GJA1, CYLD, HAND2, ADORA2A, HLA-B, F8, PON3, GUSB, SLPI, GSR, FHL1,
IL22, ELP1, TNFRSF4, ICAM1, POU5F1B, MAPK8, CCL3, MAPK1, TLR1, C1S, IGFBP5, IFNA21, TBX3, IVD, ESR2, CD44, SCARB1, IFNA17, TP63, CD209, CHEK2, F2RL1, HLA-E, PI3, FLT1,
POU5F1
